GO term: positive regulation of signaling
Species: Xenopus tropicalis
Database: Gene Ontology annotations
Description: Any process that activates, maintains or increases the frequency, rate or extent of a signaling process.
Identifier: GO:0023056
Synonyms: positive regulation of signalling process
Parent terms: is a regulation of signaling; is a positive regulation of biological process
Regulates: positively regulates signaling
Child terms with annotated genes: positive regulation of receptor recycling (1); positive regulation of signal transduction (344); positive regulation of hormone secretion (10); positive regulation of synaptic transmission (21)
Aspect: biological process
Further genes annotated only to more specific terms: 373
Evidence codes: IEA electronic annotation

Genes annotated directly: acts upstream of or within, IEA (4):
- erbb2 (erb-b2 receptor tyrosine kinase 2)
- erbb4 (erb-b2 receptor tyrosine kinase 4)
- htr6 (5-hydroxytryptamine (serotonin) receptor 6, G protein-coupled)
- egfr (epidermal growth factor receptor)
